Organism: Homo sapiens
Source: Gene Ontology annotations
Aspect: biological process
Evidence codes: IBA biological aspect of ancestor; IEA electronic annotation

Genes annotated directly (3):
- AP1G1 (adaptor related protein complex 1 subunit gamma 1): involved in, IEA
- AP3D1 (adaptor related protein complex 3 subunit delta 1): involved in, IBA; IEA
- BTBD8 (BTB domain containing 8): involved in, IEA

GO term: synaptic vesicle budding from endosome
Budding of synaptic vesicles during the formation of constitutive recycling vesicles from early endosomes.
Identifier: GO:0016182
Synonyms: synaptic vesicle budding involved in synaptic vesicle exocytosis
Parent terms: is a intracellular transport; is a synaptic vesicle budding; is a vesicle-mediated transport in synapse; part of synaptic vesicle recycling via endosome
